Organism: Homo sapiens
Source: Probes & Drugs

Targets (7):
- KDM4E (lysine demethylase 4E): biochemical pActivity 4.5
- PTGS1 (prostaglandin-endoperoxide synthase 1): biochemical pActivity 4.67
- MMP12 (matrix metallopeptidase 12): inhibitor
- UREA: biochemical pActivity 4.6
- UREC: inhibitor; biochemical pActivity 4.54; drug target
- UREB: biochemical pActivity 4.6
- CA2 (carbonic anhydrase 2): biochemical pActivity 4.33

Compound: ACETOHYDROXAMIC ACID
